Organism: Caenorhabditis elegans
Source: WormBase development annotations

Genes expressed at this stage: WBPaper00040986 (31):
- tbx-11 (Putative T-box protein 11)
- skr-8 (Skp1-related protein)
- nhr-25 (Nuclear hormone receptor family member nhr-25)
- ZK185.1 (C2H2-type domain-containing protein;Coiled-coil domain-containing protein 52)
- hmg-11 (HMG)
- nhr-2 (Nuclear hormone receptor family member nhr-2)
- sdz-28 (BTB domain-containing protein)
- lsy-27 (Zinc finger protein lsy-27)
- hlh-26 (Helix-loop-helix protein 26)
- tps-2 (Alpha,alpha-trehalose-phosphate synthase;Trehalose-6-phosphate phosphatase C-terminal domain-containing protein)
- his-72 (Histone H3.3 type 2)
- tbx-8 (T-box transcription factor tbx-8)
- F38C2.7 (C3H1-type domain-containing protein)
- eor-1 (C2H2-type domain-containing protein;Zinc finger protein)
- B0310.2 (C2H2-type domain-containing protein;Putative zinc finger protein B0310.2)
- sdc-2 (Sex determination and dosage compensation protein sdc-2)
- med-2 (GATA-type domain-containing protein)
- hlh-1 (Myoblast determination protein 1 homolog)
- ref-1 (Regulator of fusion ref-1)
- egl-27 (Egg-laying defective protein 27;GATA-type domain-containing protein)
- sdz-38 (C2H2-type domain-containing protein)
- end-3 (GATA-type domain-containing protein)
- pal-1 (Homeobox protein pal-1)
- tbx-38 (T-box protein 38)
- hsp-3 (Heat shock 70 kDa protein C)
- sea-1 (T-box transcription factor 18)
- aptf-4 (Transcription factor aptf-4)
- tbx-37 (T-box protein 37)
- hnd-1 (Hand transcription factor 1)
- pha-4 (Defective pharyngeal development protein 4)
- pes-1 (Forkhead box protein pes-1)

Life stage: 119 min post first-cleavage Ce
The time period encompassing the 119th minute post first cleavage at 20 Centigrade with respect to Sulston's lineage tree.
Identifier: WBls:0000230
Parent terms: is a occurrent; is a C. elegans life stage occurring during gastrulation; part of gastrulating embryo Ce
